Pathway: ISWI family mediated chromatin remodeling pathway
Species: Rattus norvegicus
Database: Rat Genome Database Pathway Ontology annotations
Description: The ISWI (imitation switch) family of remodelers has initially been purified from Drosophila melanogaster. Eukaryotes assemble several ISWI complexes using one or two different catalytic subunits. Many complexes function to promote chromatin assembly and repression of transcription. Overall, the pathway is important for DNA replication and repair along with the regulation of transcription.
Identifier: PW:0001407
Parent terms: is a chromatin remodeling pathway
Evidence codes: ISO sequence orthology

Genes annotated directly (9):
- Baz1a (bromodomain adjacent to zinc finger domain, 1A): ISO PMID:21358755
- Baz1b (bromodomain adjacent to zinc finger domain, 1B): ISO PMID:21358755
- Bptf (bromodomain PHD finger transcription factor): ISO PMID:21358755
- Chrac1 (chromatin accessibility complex subunit 1): ISO PMID:21358755
- Pole3 (DNA polymerase epsilon 3, accessory subunit): ISO PMID:21358755
- Rbbp4 (RB binding protein 4, chromatin remodeling factor): ISO PMID:21358755
- Rbbp7 (RB binding protein 7, chromatin remodeling factor): ISO PMID:21358755
- Smarca1 (SNF2 related chromatin remodeling ATPase 1): ISO PMID:21358755
- Smarca5 (SNF2 related chromatin remodeling ATPase 5): ISO PMID:21358755
